Gene set: negative regulation of protein kinase activity
Species: Homo sapiens
Database: Harmonizome dataset GO Biological Process Annotations 2015
Description: Any process that stops, prevents, or reduces the frequency, rate or extent of protein kinase activity. (Gene Ontology, GO_0006469)
Link: http://amigo.geneontology.org/amigo/term/GO:0006469
Set type: biological process

Genes (196):
ABL1, ADAR, ADARB1, ADIPOQ, AIDA, AKT1, AKT1S1, APC, APOE, BMP4, BMP7, CAMK2N1, CAMK2N2, CASP3, CAV1, CAV3, CBLC, CD300A, CDK5RAP1, CDK5RAP3, CDKN1A, CDKN1B, CDKN1C, CDKN2A, CDKN2B,
CDKN2C, CDKN2D, CEBPA, CEP43, CHORDC1, CHP1, CIB1, CISH, CRIPAK, DAB2IP, DBNDD2, DEPTOR, DNAJA1, DNAJC3, DUS2, DUSP1, DUSP10, DUSP14, DUSP16, DUSP18, DUSP19, DUSP2, DUSP21, DUSP22, DUSP26,
DUSP3, DUSP4, DUSP5, DUSP6, DUSP7, DUSP8, DUSP9, DVL1, EPHA1, ERRFI1, FABP4, FBXO7, GADD45A, GADD45B, GADD45G, GBA1, GMFB, GMFG, GNAQ, GPS1, GPS2, GSK3B, GSTP1, HEXIM1, HEXIM2,
HHEX, HIPK3, HMGCR, HSPB1, HYAL2, IBTK, IGF1R, IL1B, IL6, ILK, INCA1, INPP5K, IRAK3, ITGB1BP1, KAT2B, LATS1, LATS2, LAX1, LRP5, LRP6, LYN, MACROH2A1, MAPK8IP1, MBIP, MEN1,
MLLT1, MVP, MYOCD, NCK1, NF1, NF2, NPM1, NR2F2, NUP62, PAK2, PAQR3, PARK7, PDCD4, PDPK1, PKIA, PKIB, PKIG, PLK1, PPM1E, PPM1F, PPP1R1A, PPP1R1B, PPP1R1C, PPP2CA, PPP2R1A,
PRKAG2, PRKAR1A, PRKAR1B, PRKAR2A, PRKAR2B, PRKCA, PRKCD, PRKRIP1, PSEN1, PTEN, PTK6, PTPN1, PTPN6, PTPRC, PTPRJ, PYCARD, PYDC1, RACK1, RB1, RGS14, RGS2, RGS3, RGS4, SERPINB3, SFN,
SFRP1, SFRP2, SFRP5, SH3BP5, SIRT1, SMPD1, SMYD3, SNX6, SOCS1, SOCS2, SOCS3, SOCS4, SOCS5, SOCS6, SOCS7, SORL1, SPRED1, SPRED2, SPRED3, SPRY1, SPRY2, SPRY4, SRCIN1, STK38, TAF7,
TAOK3, TARBP2, TESC, TFAP4, THY1, TNFAIP3, TP73, TRIB1, TRIB2, TRIB3, TRIM27, TSC2, UBASH3B, UCHL1, WEE2, WNK1, WWTR1, YWHAG, ZFYVE28, ZGPAT, ZNF675
